# Schindler disease type 1

Organism: Mus musculus
Source: Alliance of Genome Resources disease annotations
Evidence codes: IEA electronic annotation

A Schindler disease characterized by infantile onset of neuroaxonal dystrophy that has material basis in homozygous or compound heterozygous mutation in the NAGA gene on chromosome 22q13.2.

Associated genes (1):
- Naga (N-acetyl galactosaminidase, alpha): implicated via orthology, IEA based on NAGA (Hsa)

Identifier: DOID:0112318
Synonyms: Alpha-Galactosidase B Deficiency; Alpha-Galnac Deficiency, Schindler Type; Alpha-N-acetylgalactosaminidase deficiency, type 1; Alpha-N-Acetylgalactosaminidase Deficiency, Type I; Angiokeratoma Corporis Diffusum-Glycopeptiduria; Galb Deficiency
Parent terms: is a Schindler disease; is a neuroaxonal dystrophy
